# Ricin B lectin

Organism: Homo sapiens
Source: Enrichr library Pfam Domains 2019
Set type: genes whose proteins contain a domain or belong to a family
Resource: https://pfam.xfam.org/

Genes (23):
GALNT7, GALNT6, GALNT10, GALNTL6, GALNT18, GALNT1, CRYBG1, GALNT17, GALNT8, GALNT16, CRYBG2, GALNT9, CRYBG3, GALNT3, GALNT13, GALNT5, GALNT15, GALNT14, GALNT11, GALNT4, GALNT12, MRC1, GALNT2
